pyridoxine biosynthetic process
Candida parapsilosis CDC317, Gene Ontology annotations

The chemical reactions and pathways resulting in the formation of pyridoxine, 2-methyl-3-hydroxy-4,5-bis(hydroxymethyl)pyridine, one of the vitamin B6 compounds.

Identifier: GO:0008615
Synonyms: pyridoxine anabolism; pyridoxine biosynthesis; pyridoxine formation; pyridoxine synthesis
Parent terms: is a pyridoxine metabolic process; is a vitamin B6 biosynthetic process
Aspect: biological process
Evidence codes: IEA electronic annotation

Genes annotated directly (1):
- PDX3 (pyridoxamine-phosphate oxidase): acts upstream of or within, IEA
